17-alpha-Hydroxylase Deficiency (CYP17)
Mus musculus, PathWhiz, Enrichment Map gene sets

Identifier: PW000542
Note: members projected from human orthologs

Genes (11):
Akr1c6 Akr1d1 Cyp11a1 Cyp11b1 Cyp11b2 Cyp17a1 Cyp21a1 Hsd11b1 Hsd11b2 Hsd3b1 Hsd3b6
